# positive regulation of SMAD protein signal transduction

Organism: Macaca mulatta
Source: Gene Ontology annotations
Aspect: biological process
Evidence codes: IEA electronic annotation; ISS sequence or structural similarity

Any process that increases the rate, frequency or extent of SMAD protein signal transduction.

Genes annotated directly (2):
- TGFB1 (transforming growth factor beta 1): involved in, IEA; ISS
- TGFB2 (transforming growth factor beta 2): involved in, ISS; IEA

Genes annotated directly: involved in, IEA (29):
ACVR1 ACVR2A ACVRL1 ATOH8 BMP10 BMP2 BMP4 BMP5 BMP6 BMP7 BMPER BMPR1A BMPR2 DAB2 ENG GDF11 GDF2 GDF5 GDF6 GDF7 HFE INHBA NODAL NUP93 SMAD3
TGFBR1 TGFBR2 TGFBR3 TWSG1

Identifier: GO:0060391
Parent terms: is a regulation of SMAD protein signal transduction; is a positive regulation of transmembrane receptor protein serine/threonine kinase signaling pathway; is a positive regulation of intracellular signal transduction
Regulates: positively regulates SMAD protein signal transduction
